# short stature due to growth hormone qualitative anomaly

Organism: Homo sapiens
Source: GenCC gene-disease validity submissions

Genes (1):
- GH1 (growth hormone 1): supportive (autosomal recessive, Orphanet) PMID:8552145 PMID:9276733; strong (autosomal recessive, PanelApp Australia) PMID:1603635 PMID:2840669

Identifier: MONDO:0009879
